GO term: aspartic-type peptidase activity
Species: Rattus norvegicus
Database: Gene Ontology annotations
Description: Catalysis of the hydrolysis of peptide bonds in a polypeptide chain by a mechanism in which a water molecule bound by the side chains of aspartic residues at the active center acts as a nucleophile.
Identifier: GO:0070001
Parent terms: is a peptidase activity
Child terms with annotated genes: aspartic-type endopeptidase activity (27)
Aspect: molecular function
Evidence codes: IEA electronic annotation; ISO sequence orthology

Genes annotated directly (2):
- Astl (astacin like metalloendopeptidase): enables, IEA; ISO
- Ctsd (cathepsin D): enables, ISO

Further genes annotated to more specific terms (26):
Asprv1, Bace1, Bace2, Casp3, Casp7, Ctse, Cym, Ddi1, Ddi2, Hm13, Napsa, Ncstn, Nrip2, Nrip3, Pepf, Pgc, Pip, Psen1, Psen2, Ren, Sppl2a, Sppl2b, Sppl2c, Sppl3, Sval1,
Sval2
